Organism: Pseudomonas aeruginosa PAO1
Source: Gene Ontology annotations
Aspect: biological process
Evidence codes: IEA electronic annotation

Genes annotated directly (2):
- folE1 (GTP cyclohydrolase I): involved in, IEA
- folE2 (GTP cyclohydrolase I): involved in, IEA

Further genes annotated to more specific terms (6):
glyA2, metF, glyA1, PA5228, glyA3, folD

GO term: one-carbon metabolic process
The chemical reactions and pathways involving the transfer of one-carbon units in various oxidation states.
Identifier: GO:0006730
Synonyms: one carbon metabolic process; one carbon metabolism; one-carbon metabolism; one-carbon transfer metabolic process; one-carbon transfer metabolism
Parent terms: is a small molecule metabolic process
Child terms with annotated genes: tetrahydrofolate interconversion (6)
